Organism: Bos taurus
Source: Gene Ontology annotations
Aspect: molecular function
Evidence codes: IEA electronic annotation

Genes annotated directly (2):
- CHMP1B (charged multivesicular body protein 1B): enables, IEA
- IST1 (IST1 factor associated with ESCRT-III): enables, IEA

GO term: MIT domain binding
Binding to a MIT protein domain. The MIT domain is found in vacuolar sorting proteins, spastin (probable ATPase involved in the assembly or function of nuclear protein complexes), and a sorting nexin, which may play a role in intracellular trafficking.
Identifier: GO:0090541
Parent terms: is a protein domain specific binding
